Organism: Danio rerio
Source: ZFIN single-gene phenotypes, by affected structure or process
Aspect: zebrafish anatomy

Genes whose perturbation gives this phenotype (4):
- med12 (mediator complex subunit 12): (decreased amount) i114Tg + MO2-med12 ZDB-PUB-110914-17
- mir146a (microRNA 146a): (decreased amount) WT + MO2-mir146a ZDB-PUB-110713-30; (decreased amount) WT + MO1-mir146a ZDB-PUB-110713-30
- pak4 (p21 protein (Cdc42/Rac)-activated kinase 4): (decreased amount) EKW + MO3-pak4 + MO4-pak4 + MO5-pak4 ZDB-PUB-121012-22
- prpf8 (pre-mRNA processing factor 8): (decreased amount) prpf8<gl1/gl1> ZDB-PUB-130708-8

Further genes annotated to more specific terms (149):
ackr5, ada2b, ak2, alas1, asxl1, atf3, bcas2, camk4, ccnb1, cdk9, cebp1, cebpa, cftr, cisha, clasp2, csf1rb, csf3r, csrnp1a, dnaaf19, drc9, dre-mir-462, dre-mir-731, drll.3, duox, elmo1,
etv5a, etv6, fam76b, fbxo5, furina, gbp4, gfi1aa, hax1, hvcn1, il34, irf2bp2a, irf2bp2b, irf4a, irf8, ism1, kdm1a, linc-tr, ltv1, mecom, mecp2, mfap4.2, mir142a, mpx, myb, naca,
nckap1l, ncor1, ncor2, nelfa, nelfb, nelfe, nlrc3l, noc3l, npsn, nr4a3, osm, pax9, plcg1, prkdc, prst, ptpn6, pycard, rac2, racgap1, rad21a, rag1, rigi, rnf4, runx1, s1pr4,
saa, sbds, septin15, smad1, smad9, smarcd2, smoc2, smyd5, socs1a, socs3b, spag6, spi1b, spi2, spint1a, srp54, tet2, tpd52, trim33, uba1, unm_t30800, unm_t30815, unm_t30848, unm_t30851, unm_t30906, unm_t30907,
unm_t30965, unm_t30982, unm_t30983, unm_t30985, unm_t30986, unm_t31046, unm_t31047, unm_t31048, unm_t31049, unm_t31051, unm_t31102, unm_t31104, unm_t31105, unm_t31106, unm_t31107, unm_t31138, unm_t31139, unm_t31140, unm_t31141, unm_t31213, unm_t31214, unm_t31215, unm_t31216, unm_t31242, unm_t31301,
unm_t31302, unm_t31303, unm_t31310, unm_t31311, unm_t31312, unm_t31352, unm_t31386, unm_t31387, unm_t31388, unm_t31389, unm_t31390, unm_t31392, unm_t31421, unm_t31422, unm_t31423, unm_t31453, unm_t31503, unm_t31504, unm_t31505, usb1, vps45, wdr1, xbp1, zbtb11

Phenotype: myeloid leukocyte
A cell of the monocyte, granulocyte, or mast cell lineage.
Identifier: ZFA:0009326
Synonyms: myeloid leukocytes
Parent terms: is a leukocyte; is a myeloid cell
Child terms with annotated genes: granulocyte (150)
